long-term synaptic potentiation
Homo sapiens, Harmonizome dataset GO Biological Process Annotations 2025

A process that modulates synaptic plasticity such that synapses are changed resulting in the increase in the rate, or frequency of synaptic transmission at the synapse. (Gene Ontology, GO_0060291)

Link: http://amigo.geneontology.org/amigo/term/GO:0060291
Set type: biological process
Association: gene-biological process associations from curated gene annotations
Measurement: association by literature curation

Genes (29):
- ARC (activity regulated cytoskeleton associated protein)
- CALM1 (calmodulin 1)
- CALM2 (calmodulin 2)
- CALM3 (calmodulin 3)
- CAMK2A (calcium/calmodulin dependent protein kinase II alpha)
- CAMK2B (calcium/calmodulin dependent protein kinase II beta)
- CAMK2D (calcium/calmodulin dependent protein kinase II delta)
- CAMK2G (calcium/calmodulin dependent protein kinase II gamma)
- CRHR2 (corticotropin releasing hormone receptor 2)
- GRIA3 (glutamate ionotropic receptor AMPA type subunit 3)
- GRIN2A (glutamate ionotropic receptor NMDA type subunit 2A)
- GRIN2B (glutamate ionotropic receptor NMDA type subunit 2B)
- GRIN2C (glutamate ionotropic receptor NMDA type subunit 2C)
- GRIN2D (glutamate ionotropic receptor NMDA type subunit 2D)
- MPP2 (MAGUK p55 scaffold protein 2)
- NFATC4 (nuclear factor of activated T cells 4)
- NPTN (neuroplastin)
- PLK2 (polo like kinase 2)
- PRKCZ (protein kinase C zeta)
- PTK2B (protein tyrosine kinase 2 beta)
- RGS14 (regulator of G protein signaling 14)
- SHANK2 (SH3 and multiple ankyrin repeat domains 2)
- SLC24A1 (solute carrier family 24 member 1)
- SLC24A4 (solute carrier family 24 member 4)
- SLC8A2 (solute carrier family 8 member A2)
- SLC8A3 (solute carrier family 8 member A3)
- STX4 (syntaxin 4)
- TSHZ3 (teashirt zinc finger homeobox 3)
- VAMP2 (vesicle associated membrane protein 2)
